Organism: Danio rerio
Source: ZFIN single-gene phenotypes, by affected structure or process
Aspect: molecular function

Genes whose perturbation gives this phenotype (1):
- wnk1b (WNK lysine deficient protein kinase 1b): (increased process quality) WT + MO3-wnk1b ZDB-PUB-130118-5; (increased process quality) WT + MO1-wnk1b ZDB-PUB-130118-5; (increased process quality) WT + MO2-wnk1b ZDB-PUB-130118-5

Phenotype: potassium:chloride symporter activity
Enables the transfer of a solute or solutes from one side of a membrane to the other according to the reaction: K+(out) + Cl-(out) = K+(in) + Cl-(in).
Identifier: GO:0015379
Parent terms: is a potassium ion transmembrane transporter activity; is a chloride:monoatomic cation symporter activity
